# Lactose synthesis

Organism: Homo sapiens
Source: miEAA, miRPathDB Reactome mature

microRNAs (4):
- hsa-miR-1225-3p
- hsa-miR-3064-5p
- hsa-miR-484
- hsa-miR-6504-5p
